Organism: Mus musculus
Source: Gene Ontology annotations
Aspect: biological process
Evidence codes: IEA electronic annotation; IMP mutant phenotype; ISO sequence orthology; ISS sequence or structural similarity

Genes annotated directly (7):
- Mir218-1 (microRNA 218-1): acts upstream of or within, IMP PMID:20947829
- Mir218-2 (microRNA 218-2): acts upstream of or within, IMP PMID:20947829
- Myo9b (myosin IXb): involved in, ISS; ISO
- Rhoa (ras homolog family member A): involved in, ISS; IEA; ISO
- Robo1 (roundabout guidance receptor 1): involved in, IEA; ISS; ISO
- Slit2 (slit guidance ligand 2): involved in, IEA; ISO
- Slit3 (slit guidance ligand 3): involved in, IEA; ISO

GO term: Roundabout signaling pathway
The series of molecular signals initiated by a SLIT protein binding to a Roundabout (ROBO) family receptor on the surface of a target cell, and ending with the regulation of a downstream cellular process, e.g. transcription.
Identifier: GO:0035385
Synonyms: ROBO signaling pathway; ROBO/SLIT signaling pathway; Roundabout signalling pathway
Parent terms: is a cell surface receptor signaling pathway
